Organism: Homo sapiens
Source: Harmonizome dataset HMDB Metabolites of Enzymes
Set type: metabolite
Association: protein-metabolite associations by manual literature curation
Measurement: association by literature curation

Genes (34):
- APOA1 (apolipoprotein A1)
- APOA4 (apolipoprotein A4)
- APOA5 (apolipoprotein A5)
- APOB (apolipoprotein B)
- APOC3 (apolipoprotein C3)
- APOE (apolipoprotein E)
- CD36 (CD36 molecule (CD36 blood group))
- CEL (carboxyl ester lipase)
- CES1 (carboxylesterase 1)
- CETP (cholesteryl ester transfer protein)
- CPT1A (carnitine palmitoyltransferase 1A)
- CPT1B (carnitine palmitoyltransferase 1B)
- CPT2 (carnitine palmitoyltransferase 2)
- DGAT1 (diacylglycerol O-acyltransferase 1)
- DGAT2 (diacylglycerol O-acyltransferase 2)
- LIPA (lipase A, lysosomal acid type)
- LIPC (lipase C, hepatic type)
- LIPE (lipase E, hormone sensitive type)
- LIPF (lipase F, gastric type)
- LIPG (lipase G, endothelial type)
- LPL (lipoprotein lipase)
- MGLL (monoglyceride lipase)
- MOGAT1 (monoacylglycerol O-acyltransferase 1)
- MOGAT2 (monoacylglycerol O-acyltransferase 2)
- MOGAT3 (monoacylglycerol O-acyltransferase 3)
- MTTP (microsomal triglyceride transfer protein)
- P4HB (prolyl 4-hydroxylase subunit beta)
- PLB1 (phospholipase B1)
- PNLIP (pancreatic lipase)
- PNLIPRP1 (pancreatic lipase related protein 1)
- PNLIPRP2 (pancreatic lipase related protein 2 (gene/pseudogene))
- PNPLA3 (patatin like domain 3, 1-acylglycerol-3-phosphate O-acyltransferase)
- PNPLA4 (patatin like domain 4, phospholipase and triacylglycerol lipase)
- SLC27A1 (solute carrier family 27 member 1)

Gene list: TG(22:5(4Z,7Z,10Z,13Z,16Z)/18:2(9Z,12Z)/20:4(8Z,11Z,14Z,17Z))
Link: http://www.hmdb.ca/metabolites/HMDB55032
